Organism: Candida dubliniensis CD36
Source: Gene Ontology annotations
Aspect: molecular function
Evidence codes: IEA electronic annotation

Genes annotated directly (1):
- DAP1 (Dap1p): enables, IEA

Further genes annotated to more specific terms (28):
- CDH1 (Cdh1p)
- DBF4 (protein serine/threonine kinase activating protein)
- CD36_51730 (peptide alpha-N-acetyltransferase complex A subunit)
- CD36_84840 (uncharacterized protein)
- TSC2 (Tsc2p)
- CD36_08190 (frequenin)
- MOB1 (Mob1p)
- CKB2 (casein kinase 2 regulatory subunit)
- CDC20 (ubiquitin-protein transferase activating protein)
- TFB3 (TFIIH/NER complex subunit)
- CD36_34270 (uncharacterized protein)
- CD36_01660 (TFIIH complex kinase subunit)
- CD36_32810 (uncharacterized protein)
- YRB1 (Ran GTPase-binding protein)
- GPA2 (guanine nucleotide-binding protein subunit alpha)
- CD36_83810 (peptidylprolyl isomerase)
- RHB1 (putative GTPase)
- CKS1 (cyclin-dependent protein kinase regulatory subunit)
- CD36_03850 (uncharacterized protein)
- NPR2 (nitrogen permease regulating protein)
- CDC42 (Rho family GTPase)
- CLB4 (B-type cyclin)
- CD36_80980 (uncharacterized protein)
- RRD1 (peptidylprolyl isomerase)
- GCN1 (Gcn1p)
- CD36_72670 (uncharacterized protein)
- CD36_32900 (uncharacterized protein)
- CLB2 (B-type cyclin)

GO term: enzyme activator activity
A molecular function regulator that increases a catalytic activity.
Identifier: GO:0008047
Parent terms: is a enzyme regulator activity; is a molecular function activator activity
Child terms with annotated genes: GTPase activator activity (6); acetyltransferase activator activity (1); cyclase activator activity (1); kinase activator activity (13); phosphatase activator activity (3); ubiquitin-protein transferase activator activity (3); recombinase activator activity (1)
